GO term: protein dimerization activity
Species: Nakaseomyces glabratus CBS 138
Database: Gene Ontology annotations
Description: The formation of a protein dimer, a macromolecular structure consists of two noncovalently associated identical or nonidentical subunits.
Identifier: GO:0046983
Parent terms: is a protein binding
Child terms with annotated genes: protein homodimerization activity (4); protein heterodimerization activity (33)
Aspect: molecular function
Evidence codes: IEA electronic annotation

Genes annotated directly: enables, IEA (20):
- RTG1 (Rtg1p)
- INO2 (Ino2p)
- CAGL0L03872g
- CAGL0M12100g
- CBF1 (Cbf1p)
- RLM1 (Rlm1p)
- CAGL0F06237g
- RTG3 (Rtg3p)
- PHO4 (phosphate-sensing transcription factor PHO4)
- INO4 (Ino4p)
- CAGL0F06259g
- HOM2 (aspartate-semialdehyde dehydrogenase)
- CAGL0E05566g
- MCM1 (MCM1)
- CAGL0B04125g
- CHS5 (Chs5p)
- CAGL0J02420g
- CAGL0H08107g
- CAGL0E02453g
- CAGL0M06325g

Further genes annotated to more specific terms (37):
CAGL0L08778g, CAGL0F07249g, CAGL0I07837g, HAP5, CSE4, HHF2, CAGL0C04411g, CAGL0J05280g, HHT2, CAGL0K11440g, SPT7, TBF1, CAGL0J04400g, CAGL0M01474g, HHF3, HHT3, PEX6, HTZ1, MGE1, CAGL0I03432g, CAGL0H04829g, GPD2, SPT3, HHF1, CAGL0C04389g,
CAGL0I08635g, HHT1, CAGL0M05005g, CAGL0B01903g, GPD1, CAGL0H06897g, CAGL0E01397g, PEX1, CAGL0C03531g, CAGL0B03355g, CAGL0F07381g, HTB1
